Organism: Saccharomyces cerevisiae S288C
Source: Alliance of Genome Resources disease annotations
Evidence codes: IEA electronic annotation

Associated genes (7):
- ARA1 (D-arabinose 1-dehydrogenase (NAD(P)(+)) ARA1): marker via orthology, IEA based on Akr1c3 (Rno)
- ATP2 (F1F0 ATP synthase subunit beta): marker via orthology, IEA based on Atp5f1b (Rno)
- ERG27 (3-keto-steroid reductase): marker via orthology, IEA based on Hsd17b7 (Rno)
- GCY1 (glycerol 2-dehydrogenase (NADP(+)) GCY1): marker via orthology, IEA based on Akr1c3 (Rno)
- PDE2 (3',5'-cyclic-nucleotide phosphodiesterase PDE2): marker via orthology, IEA based on Pde4d (Rno) | implicated via orthology, IEA based on Pde4d (Rno)
- SCH9 (serine/threonine protein kinase SCH9): implicated via orthology, IEA based on Akt2 (Mmu)
- YPR1 (trifunctional aldehyde reductase/carbonyl reductase (NADPH)/glucose 1-dehydrogenase (NADP(+)) YPR1): marker via orthology, IEA based on Akr1c3 (Rno)

Disease: polycystic ovary syndrome
An ovarian dysfunction that is characterized by hyperandrogenism, polycystic ovaries, hirsutism, oligomenorrhea or amenorrhea, anovulation and excessive body weight.
Identifier: DOID:11612
Synonyms: hyperandrogenemia; multicystic ovaries; PCO; PCO1; PCOS; PCOS1
Parent terms: is a ovarian dysfunction; is a syndrome; is a ovarian cyst
